Relations of Homo sapiens KHDRBS1 in curated interaction databases, through Pathway Commons

KHDRBS1 interacts with ABI2 (BioGRID) [PMID 22745667]; ACE2 (BioGRID) [PMID 36057605]; ACLY (BioGRID) [PMID 35831314]; ACTB (IntAct/BioGRID) [PMID 21988832]; AGO1 (IntAct/BioGRID) [PMID 21988832]; AGR2 (BioGRID) [PMID 30575818]; AHCY (IntAct/BioGRID) [PMID 28877994, 35831314]; AHI1 (BioGRID) [PMID 22745667]; ALG13 (IntAct) [PMID 31413325]; AMPH (BioGRID) [PMID 22745667]; APBB1 (BioGRID) [PMID 16055720]; APC (IntAct/DIP) [PMID 22000517, 31413325]; ARHGAP24 (BioGRID) [PMID 36168627]; ARHGEF4 (BioGRID) [PMID 22745667]; ARHGEF9 (BioGRID) [PMID 22745667]; ARMC5 (BioGRID) [PMID 35687106]; ATF1 (BioGRID) [PMID 29884807, 35271311]; ATG16L1 (BioGRID) [PMID 30196744]; ATXN2 (BioGRID) [PMID 26344197]; ATXN2L (BioGRID) [PMID 26344197]; AZIN1 (IntAct/BioGRID) [PMID 21988832]; BAIAP2L1 (BioGRID) [PMID 22745667]; BANP (BioGRID) [PMID 26080397]; BAP1 (BioGRID) [PMID 35446349]; BIRC3 (BioGRID) [PMID 30948266].
KHDRBS1 interacts with BMI1 (IntAct/BioGRID) [PMID 24457600, 34316702]; BMP4 (BioGRID) [PMID 27684187]; BRCA1 (BioGRID) [PMID 26831064]; BRD4 (BioGRID) [PMID 30554943, 31239290, 32416067]; BRD7 (BioGRID) [PMID 30940648]; BTBD1 (IntAct) [PMID 31413325]; BTF3 (BioGRID) [PMID 33644029]; BTK (BioGRID/HPRD) [PMID 9201297, 22745667]; BTRC (BioGRID) [PMID 36199071]; C8orf82 (BioGRID) [PMID 32877691]; CAND1 (IntAct/BioGRID) [PMID 21145461]; CAPZB (BioGRID) [PMID 35271311]; CASP8 (BioGRID) [PMID 21620750]; CBL (IntAct/HPRD) [PMID 9045636]; CBLL1 (IntAct/BioGRID) [PMID 36266428]; CBX6 (IntAct/BioGRID) [PMID 21282530]; CCDC8 (BioGRID) [PMID 24711643]; CCP110 (IntAct) [PMID 35709258]; CD2AP (IntAct/BioGRID) [PMID 22745667, 31413325]; CD2BP2 (IntAct) [PMID 15105431]; CD81 (BioGRID) [PMID 23463506]; CDC42 (BioGRID) [PMID 31478661]; CDC5L (IntAct/BioGRID) [PMID 20467437]; CDK1 (HPRD) [PMID 9315091]; CELF1 (BioGRID) [PMID 29395067].
KHDRBS1 interacts with CEP135 (IntAct) [PMID 35709258]; CEP63 (IntAct) [PMID 35709258]; CFTR (IntAct) [PMID 36012204]; CHD3 (BioGRID) [PMID 28977666]; CHD4 (BioGRID) [PMID 28977666]; CIC (BioGRID) [PMID 29844126]; CIRBP (IntAct/BioGRID) [PMID 22365833]; CIT (BioGRID) [PMID 31586073]; CLK1 (BioGRID) [PMID 26167880]; COPA (BioGRID) [PMID 26344197]; COPS2 (BioGRID) [PMID 35831314]; CPSF6 (BioGRID) [PMID 35271311]; CREB3L3 (BioGRID) [PMID 21988832]; CREBBP (IntAct/BioGRID/HPRD) [PMID 12496368, 15021911, 17891136, 28648376, 32238831]; CRK (IntAct/BioGRID) [PMID 1545818, 7537265, 11278465]; CRKL (BioGRID) [PMID 21988832]; CRY1 (BioGRID) [PMID 25756610]; CRY2 (BioGRID) [PMID 25756610]; CSK (IntAct/BioGRID) [PMID 7512694, 7516469]; CTCF (BioGRID) [PMID 30459231]; CTNNB1 (BioGRID) [PMID 27684187]; CTTN (IntAct) [PMID 28877994]; CUL3 (IntAct/BioGRID) [PMID 21145461, 35563538]; CUL4B (BioGRID) [PMID 28225217]; CUL7 (BioGRID) [PMID 24711643].
KHDRBS1 interacts with DCUN1D1 (IntAct/BioGRID) [PMID 30021884]; DDA1 (BioGRID) [PMID 37689310]; DDRGK1 (BioGRID) [PMID 32807901]; DDX17 (BioGRID) [PMID 26344197]; DDX21 (BioGRID) [PMID 35271311]; DDX5 (IntAct/BioGRID) [PMID 22365833]; DHX15 (BioGRID) [PMID 26344197]; DHX38 (BioGRID) [PMID 33961781]; DHX9 (IntAct/BioGRID/HPRD) [PMID 10951562, 22365833, 35271311]; DISC1 (IntAct/BioGRID) [PMID 29961565, 31413325]; DLG1 (BioGRID) [PMID 22745667]; DLG2 (BioGRID) [PMID 22745667]; DLG3 (BioGRID) [PMID 22745667]; DLG4 (BioGRID) [PMID 22745667]; DNMBP (BioGRID) [PMID 22745667]; DOCK2 (BioGRID) [PMID 22745667]; DOCK3 (BioGRID) [PMID 22745667]; DROSHA (BioGRID) [PMID 24778252]; DSCAM (IntAct) [PMID 35914814]; DTX2 (BioGRID) [PMID 35198878]; DUSP1 (IntAct/BioGRID) [PMID 31980649]; DYRK2 (IntAct) [PMID 32707033]; ECT2 (BioGRID) [PMID 31586073]; EFEMP1 (IntAct/BioGRID) [PMID 21988832, 31413325]; ELAVL1 (BioGRID) [PMID 29395067].
KHDRBS1 interacts with EMG1 (IntAct/BioGRID/HPRD) [PMID 16169070]; EP300 (BioGRID) [PMID 30110629]; ERCC6 (BioGRID) [PMID 32355176]; ESR1 (IntAct/BioGRID) [PMID 21182205, 33731348]; ESR2 (IntAct) [PMID 21182203]; EWSR1 (BioGRID) [PMID 24999758, 29884807]; EZH2 (BioGRID) [PMID 24457600]; FADD (BioGRID) [PMID 21620750]; FAF1 (BioGRID) [PMID 28443643]; FANCD2 (BioGRID) [PMID 31180492]; FBP1 (BioGRID) [PMID 32041737]; FBXW11 (BioGRID) [PMID 25515538]; FGR (BioGRID) [PMID 15190072, 22745667]; FNBP4 (IntAct/BioGRID/HPRD) [PMID 10748127, 11604498]; FRK (BioGRID) [PMID 22745667]; FUS (IntAct/BioGRID) [PMID 27460707, 29884807, 35271311]; FXR1 (IntAct/BioGRID) [PMID 21653829]; FXR2 (IntAct/BioGRID) [PMID 21653829]; FYN (IntAct/BioGRID/HPRD) [PMID 7516469, 9045636, 11960376, 14647465, 15190072, 16888650 and 4 more]; FZR1 (BioGRID) [PMID 33306668]; GAS7 (IntAct/BioGRID) [PMID 16055720, 26766589]; GATA1 (IntAct/BioGRID) [PMID 35140242]; GATA4 (BioGRID) [PMID 35182466]; GGTA1 (IntAct) [PMID 30021884]; GLDC (BioGRID) [PMID 34244482].
KHDRBS1 interacts with GLE1 (BioGRID) [PMID 32460013]; GLRX3 (BioGRID) [PMID 26344197]; GNPDA1 (HPRD) [PMID 10749975]; GPHN (BioGRID) [PMID 21988832]; GRAP (HPRD) [PMID 8995379]; GRAP2 (BIND/BioGRID/HPRD) [PMID 9872323, 10820259]; GRB2 (BIND/IntAct/BioGRID/HPRD) [PMID 7537265, 8576157, 9045636, 9872323, 10467411, 11278465 and 5 more]; GSK3A (BioGRID) [PMID 27684187]; H3C1 (BioGRID) [PMID 26527279]; H3C10 (BioGRID) [PMID 26527279]; H3C11 (BioGRID) [PMID 26527279]; H3C12 (BioGRID) [PMID 26527279]; H3C2 (BioGRID) [PMID 26527279]; H3C3 (BioGRID) [PMID 26527279]; H3C4 (BioGRID) [PMID 26527279]; H3C6 (BioGRID) [PMID 26527279]; H3C7 (BioGRID) [PMID 26527279]; H3C8 (BioGRID) [PMID 26527279]; H4C1 (BioGRID) [PMID 30804502]; H4C11 (BioGRID) [PMID 30804502]; H4C12 (BioGRID) [PMID 30804502]; H4C13 (BioGRID) [PMID 30804502]; H4C14 (BioGRID) [PMID 30804502]; H4C15 (BioGRID) [PMID 30804502]; H4C16 (BioGRID) [PMID 30804502].
KHDRBS1 interacts with H4C2 (BioGRID) [PMID 30804502]; H4C3 (BioGRID) [PMID 30804502]; H4C4 (BioGRID) [PMID 30804502]; H4C5 (BioGRID) [PMID 30804502]; H4C6 (BioGRID) [PMID 30804502]; H4C8 (BioGRID) [PMID 30804502]; H4C9 (BioGRID) [PMID 30804502]; HCK (BIND/IntAct/BioGRID/HPRD) [PMID 11278465, 12029088, 17141806, 22641034, 22745667]; HDAC4 (BioGRID) [PMID 27684187]; HDAC6 (BioGRID) [PMID 26080397, 35676659]; HIPK1 (IntAct) [PMID 31413325]; HMMR (IntAct/BioGRID) [PMID 30021884]; HNF4A (BIND) [PMID 14988562]; HNRNPA1 (IntAct/BioGRID) [PMID 17371836, 20186123, 24514149, 26496610, 34079125]; HNRNPC (BioGRID) [PMID 22939629, 35271311]; HNRNPD (BioGRID) [PMID 35271311]; HNRNPDL (IntAct) [PMID 31413325]; HNRNPH3 (IntAct) [PMID 31413325]; HNRNPK (BIND/IntAct/BioGRID/HPRD) [PMID 12370808, 21988832, 22365833, 31413325]; HNRNPL (BioGRID) [PMID 35271311]; HNRNPR (IntAct/BioGRID) [PMID 22939629, 26344197, 31413325]; HNRNPUL2 (IntAct) [PMID 31413325]; HSPA8 (BioGRID) [PMID 32687490]; HSPA9 (BioGRID) [PMID 35831314]; IKZF1 (BioGRID) [PMID 35583604].
KHDRBS1 interacts with IKZF3 (BioGRID) [PMID 35583604]; ILF3 (BioGRID) [PMID 35271311]; INSR (BioGRID/HPRD) [PMID 10437794, 11604231]; IRS1 (BioGRID) [PMID 8175658, 11604231, 22005517, 35831314]; ITFG1 (BioGRID) [PMID 25437307]; ITK (BioGRID/HPRD) [PMID 8810341, 8985255, 12163161, 22745667]; ITPRID2 (BioGRID) [PMID 21988832]; ITSN1 (BioGRID) [PMID 22745667]; ITSN2 (IntAct/BioGRID) [PMID 22745667, 31413325]; JAK3 (IntAct/HPRD) [PMID 9045636]; JUN (IntAct) [PMID 25609649]; KATNIP (IntAct) [PMID 26714646]; KDM1A (BioGRID) [PMID 35831314]; KHDRBS2 (IntAct/BioGRID) [PMID 17643375, 28514442, 31413325, 33961781]; KHDRBS3 (IntAct/BioGRID) [PMID 16474851, 22365833, 31413325, 33961781]; KIF14 (BioGRID) [PMID 31586073]; KIF20A (BioGRID) [PMID 31586073]; KIF23 (BioGRID) [PMID 31586073]; KIT (BioGRID) [PMID 14647465]; KLF15 (IntAct/BioGRID) [PMID 35140242]; KLF16 (IntAct/BioGRID) [PMID 35140242]; KMT2A (IntAct) [PMID 26766589]; KRT18 (BioGRID) [PMID 35831314]; L1TD1 (IntAct) [PMID 25702638]; LARP7 (BioGRID) [PMID 26725010].
KHDRBS1 interacts with LCK (BIND/IntAct/BioGRID/HPRD) [PMID 7852312, 9045636, 11278465, 16107303, 16274251, 16888650]; LGALS9 (BioGRID) [PMID 31995728]; LGR4 (BioGRID) [PMID 24639526]; LIN28A (IntAct) [PMID 34816099]; LOXL2 (BioGRID) [PMID 31409639]; LRPPRC (BioGRID) [PMID 35831314]; LRRK2 (IntAct) [PMID 31046837]; LUC7L2 (BioGRID) [PMID 35831314]; LYN (IntAct/BioGRID/HPRD) [PMID 7516469, 9045636, 15190072, 22745667]; MALAT1 (BioGRID) [PMID 28973437]; MAP1LC3A (IntAct) [PMID 20562859]; MAPK1 (HPRD) [PMID 12478298]; MAPT (IntAct) [PMID 26269332, 35063084]; MATN2 (BioGRID) [PMID 27684187]; MATR3 (IntAct/BioGRID) [PMID 26496610, 29511296, 29884807]; MECOM (BioGRID) [PMID 30462309]; MED12 (BioGRID) [PMID 27684187]; MEN1 (BioGRID) [PMID 35850772]; MIA2 (BioGRID) [PMID 22745667, 30021884]; MICALL2 (BioGRID) [PMID 36307841]; MKRN1 (BioGRID) [PMID 32460013]; MKRN2 (BioGRID) [PMID 32460013]; MOB4 (BioGRID) [PMID 37536630]; MOSPD2 (IntAct) [PMID 29858488]; MPHOSPH8 (IntAct/BioGRID) [PMID 26496610].
KHDRBS1 interacts with MTA2 (IntAct/BioGRID) [PMID 31980649]; MYC (BioGRID) [PMID 35013218, 36424410]; MYCN (BioGRID) [PMID 35013218]; MYO1C (BioGRID) [PMID 22745667]; MYO7A (BioGRID) [PMID 22745667]; NAPA (IntAct) [PMID 28877994]; NAPG (IntAct) [PMID 28877994]; NCAPG (BioGRID) [PMID 35831314]; NCF1 (BioGRID/HPRD) [PMID 8766817, 22745667]; NCK1 (IntAct/BioGRID/HPRD) [PMID 9010224, 9362449, 22745667, 31413325]; NCK2 (BioGRID) [PMID 22745667]; NCKAP5 (IntAct/BioGRID) [PMID 30021884]; NCKIPSD (BioGRID) [PMID 22745667]; NCOA5 (IntAct) [PMID 31413325]; NCSTN (BioGRID) [PMID 26344197]; NGB (BioGRID) [PMID 31405213]; NPHP1 (BioGRID) [PMID 22745667]; NPM1 (BioGRID) [PMID 30532072]; NTRK1 (BioGRID) [PMID 25921289]; OBSL1 (BioGRID) [PMID 24711643]; OGT (BioGRID) [PMID 32994395]; OSTF1 (BioGRID) [PMID 22745667]; PACSIN1 (BioGRID) [PMID 19041431, 22745667]; PACSIN2 (BioGRID) [PMID 19041431]; PACSIN3 (BioGRID) [PMID 19041431, 26344197].
KHDRBS1 interacts with PALS2 (BioGRID) [PMID 22745667]; PARP1 (BioGRID) [PMID 35013556]; PCBP1 (BioGRID) [PMID 27684187]; PDGFRB (IntAct) [PMID 7537265]; PHB1 (BioGRID) [PMID 27025967]; PHGDH (IntAct) [PMID 28877994]; PIAS1 (IntAct) [PMID 31413325]; PIK3R1 (BIND/BioGRID/HPRD) [PMID 8175658, 10437794, 10467411, 11604231, 11748924, 12112020 and 2 more]; PIK3R3 (IntAct/BioGRID) [PMID 21988832]; PINK1 (BioGRID) [PMID 31300519]; PIR (IntAct/BioGRID) [PMID 30021884]; PLCG1 (IntAct/BioGRID/HPRD) [PMID 7537265, 8977179, 9045636, 9743338, 10467411, 11960376 and 2 more]; PLCG2 (HPRD) [PMID 10467411]; PLEC (IntAct/BioGRID) [PMID 30021884]; PLEKHA4 (BioGRID) [PMID 31091453]; PLEKHA7 (IntAct) [PMID 28877994]; PML (BioGRID) [PMID 30532072]; POT1 (IntAct/BioGRID) [PMID 21988832]; PPP1CB (IntAct/BioGRID) [PMID 26496610]; PPP1CC (BioGRID) [PMID 30344098]; PPP1R13B (BioGRID) [PMID 16474851, 22745667]; PPP6R3 (BioGRID) [PMID 35831314]; PRC1 (BioGRID) [PMID 31586073]; PRDM16 (BioGRID) [PMID 30462309]; PRKAR1A (IntAct/BioGRID) [PMID 31980649].
KHDRBS1 interacts with PRKN (BioGRID) [PMID 35256949, 35509820]; PRKRIP1 (IntAct/BioGRID) [PMID 30021884]; PRMT1 (IntAct/BioGRID/HPRD) [PMID 10748127, 12529443, 17264152, 17891136, 19596784, 34728620]; PSMA4 (BioGRID) [PMID 35831314]; PSMB5 (BioGRID) [PMID 35831314]; PSMB6 (BioGRID) [PMID 35831314]; PSMB7 (BioGRID) [PMID 35831314]; PSMC1 (BioGRID) [PMID 35831314]; PSMC3 (BioGRID) [PMID 35831314]; PSMD14 (BioGRID) [PMID 30745168]; PSMD6 (BioGRID) [PMID 35831314]; PSME1 (BioGRID) [PMID 35831314]; PSTPIP1 (BioGRID) [PMID 22745667]; PTBP2 (IntAct/BioGRID) [PMID 22365833]; PTCH1 (BioGRID) [PMID 26885983]; PTK6 (IntAct/BioGRID/HPRD) [PMID 10913193, 31980649]; PTPN6 (IntAct/HPRD) [PMID 9045636]; PYHIN1 (BioGRID) [PMID 28077445]; RAB1A (BioGRID) [PMID 35831314]; RALY (IntAct/BioGRID) [PMID 22365833]; RAPSN (BioGRID/HPRD) [PMID 9804166]; RARA (BioGRID) [PMID 30532072]; RARRES1 (BioGRID) [PMID 33961781]; RASA1 (BIND/IntAct/BioGRID/HPRD) [PMID 1385407, 1545818, 7537265, 8189062, 8419471, 9743338 and 2 more]; RBFOX2 (IntAct/BioGRID) [PMID 22365833].
KHDRBS1 interacts with RBM14 (BioGRID) [PMID 35271311]; RBM15 (BioGRID) [PMID 26344197]; RBM39 (BioGRID) [PMID 28302793]; RBM7 (IntAct/BioGRID) [PMID 22365833]; RBMX (IntAct/BioGRID) [PMID 21988832, 31413325, 35271311]; RBX1 (BioGRID) [PMID 30349055, 35831314]; RC3H2 (BioGRID) [PMID 30209976]; RCHY1 (BioGRID) [PMID 34091597]; RECQL4 (BioGRID) [PMID 29229926]; RIPK1 (BioGRID) [PMID 21620750]; RNF111 (IntAct) [PMID 31413325]; RNF181 (BioGRID) [PMID 29511261]; RNF2 (BioGRID) [PMID 24457600]; RNF31 (BioGRID) [PMID 27545878]; RNF43 (BioGRID) [PMID 34702444, 35676246]; RO60 (BioGRID) [PMID 35831314]; RPA1 (BioGRID) [PMID 24332808]; RPA2 (BioGRID) [PMID 24332808]; RPA3 (BioGRID) [PMID 24332808]; RPN1 (IntAct) [PMID 28877994]; RPRD1B (IntAct) [PMID 28877994]; RPS27A (HPRD) [PMID 8702753]; RPSA (IntAct) [PMID 28877994]; RRBP1 (IntAct) [PMID 28877994]; RRP1B (IntAct) [PMID 20926688].
KHDRBS1 interacts with RSPRY1 (IntAct) [PMID 28877994]; RUSC2 (BioGRID) [PMID 22745667]; RUVBL2 (BioGRID) [PMID 35831314]; SAFB (IntAct) [PMID 28877994]; SASH1 (BioGRID) [PMID 22745667]; SAV1 (IntAct) [PMID 31413325]; SCG5 (IntAct/BioGRID) [PMID 21988832]; SDC4 (IntAct) [PMID 28877994]; SEC13 (IntAct) [PMID 28877994]; SEC23A (IntAct) [PMID 28877994]; SEC23B (IntAct) [PMID 28877994]; SEC24C (IntAct) [PMID 28877994]; SEH1L (IntAct) [PMID 28877994]; SEMA7A (IntAct) [PMID 28877994]; SEPHS1 (IntAct) [PMID 28877994]; SEPTIN2 (IntAct) [PMID 28877994]; SEPTIN7 (IntAct) [PMID 28877994]; SERPINH1 (IntAct) [PMID 28877994]; SET (IntAct) [PMID 28877994]; SETD1A (IntAct) [PMID 28877994]; SF1 (IntAct) [PMID 26420826, 28877994]; SFPQ (IntAct/BioGRID) [PMID 26344197, 28877994]; SGF29 (IntAct) [PMID 28877994]; SGTA (IntAct) [PMID 28877994]; SH3GL1 (IntAct/BioGRID) [PMID 17891136, 28877994].
KHDRBS1 interacts with SH3GL2 (IntAct) [PMID 31413325]; SH3KBP1 (IntAct/BioGRID) [PMID 19531213, 22745667, 28877994, 31413325]; SH3PXD2A (BioGRID) [PMID 22745667]; SH3YL1 (BioGRID) [PMID 22745667]; SHANK3 (BioGRID) [PMID 21653829]; SHKBP1 (IntAct) [PMID 28877994]; SIN3A (BioGRID) [PMID 35831314]; SIPA1L3 (IntAct) [PMID 28877994]; SKAP2 (BioGRID) [PMID 22745667]; SLBP (IntAct) [PMID 28877994]; SMAD2 (BIND/IntAct/BioGRID/HPRD) [PMID 15231748]; SMARCA2 (IntAct/DIP/BioGRID/HPRD) [PMID 16341228]; SMARCAD1 (BioGRID) [PMID 21549307]; SMARCB1 (IntAct) [PMID 30108113]; SMN1 (IntAct) [PMID 28877994]; SMN2 (IntAct) [PMID 28877994]; SMTN (IntAct) [PMID 28877994]; SNAI1 (BioGRID) [PMID 29331416]; SNRNP200 (BioGRID) [PMID 35831314]; SNRNP40 (BioGRID) [PMID 37689310]; SNRNP70 (IntAct/BioGRID) [PMID 28877994, 29802200, 31413325]; SNRPA (BioGRID) [PMID 35271311]; SNRPB (BioGRID) [PMID 35271311]; SNRPC (BioGRID) [PMID 35271311]; SNRPN (IntAct) [PMID 20186123].
KHDRBS1 interacts with SNW1 (IntAct/BioGRID) [PMID 20467437, 28877994]; SNX30 (BioGRID) [PMID 22745667]; SNX9 (IntAct/BioGRID) [PMID 22745667, 28877994]; SORBS1 (IntAct/BioGRID) [PMID 22745667, 28877994, 31413325]; SORBS2 (IntAct) [PMID 28877994]; SOX2 (BioGRID) [PMID 21280222, 34732716]; SP7 (IntAct/BioGRID) [PMID 35140242]; SPATA13 (BioGRID) [PMID 22745667]; SPINT1 (IntAct) [PMID 28877994]; SPOP (BioGRID) [PMID 32905556]; SPTAN1 (IntAct) [PMID 28877994]; SPTBN1 (IntAct) [PMID 28877994]; SQSTM1 (IntAct) [PMID 28877994]; SRC (BIND/IntAct/BioGRID/HPRD) [PMID 1374686, 1545818, 7537265, 8766817, 9038356, 10467411 and 7 more]; SRP54 (IntAct/BioGRID) [PMID 30021884]; SRPK2 (BioGRID) [PMID 26167880]; SRRM1 (BioGRID) [PMID 16159877]; SRRM2 (IntAct) [PMID 28877994]; SRRT (IntAct) [PMID 28877994]; SRSF3 (BioGRID) [PMID 26344197]; SSR1 (IntAct) [PMID 28877994]; SSRP1 (BioGRID) [PMID 35271311]; STAT3 (IntAct/BioGRID/HPRD) [PMID 11585385]; STIP1 (BioGRID) [PMID 33239621]; STOML2 (IntAct) [PMID 28877994].
KHDRBS1 interacts with STON2 (IntAct) [PMID 28877994]; STUB1 (IntAct/BioGRID/HPRD) [PMID 16169070]; SUDS3 (BioGRID) [PMID 35831314]; SUZ12 (BioGRID) [PMID 24457600]; SYNCRIP (IntAct/BioGRID) [PMID 26344197, 31413325]; TBL1X (BioGRID) [PMID 21988832]; TBRG4 (BioGRID) [PMID 32877691]; TENT5C (BioGRID) [PMID 32963011]; TIPARP (BioGRID) [PMID 35439318]; TJP1 (BioGRID) [PMID 22745667]; TNFRSF1A (BioGRID) [PMID 18606683]; TNIP2 (BioGRID) [PMID 27609421]; TNPO2 (BioGRID) [PMID 35831314]; TNS3 (IntAct) [PMID 19732724]; TOB1 (IntAct) [PMID 18377426]; TOP1 (BioGRID) [PMID 35271311]; TP53 (IntAct) [PMID 22653443]; TRIM25 (IntAct/BioGRID) [PMID 22810585, 29117863]; TRIM28 (BioGRID) [PMID 25882849, 29955894]; TRIM31 (BioGRID) [PMID 34650049]; TRIM67 (BioGRID) [PMID 36215168]; TRIM68 (BioGRID) [PMID 33961781]; TSPOAP1 (BioGRID) [PMID 22745667]; TUBB3 (BioGRID/HPRD) [PMID 16169070]; TUBB4A (IntAct) [PMID 16169070].
KHDRBS1 interacts with TXN (IntAct) [PMID 34237247]; U2AF2 (IntAct/BioGRID) [PMID 22365833, 26641092]; UBA52 (HPRD) [PMID 8702753]; UBASH3B (BioGRID) [PMID 22745667]; UBB (HPRD) [PMID 8702753]; UBC (BioGRID/HPRD) [PMID 8702753, 28190767]; UBE2M (BioGRID) [PMID 28581483]; UBE2O (BioGRID) [PMID 36273042]; UBE3A (BioGRID) [PMID 29511261]; UBQLN2 (BioGRID) [PMID 30442662]; UFL1 (BioGRID) [PMID 32807901]; USO1 (BioGRID) [PMID 26344197]; USP15 (BioGRID) [PMID 35831314]; USP7 (BioGRID) [PMID 36243803]; VAV1 (IntAct/BioGRID) [PMID 17855053, 22745667]; VCL (BIND) [PMID 15163412]; VIRMA (BioGRID) [PMID 29507755]; WBP11 (BioGRID) [PMID 26344197]; WBP4 (IntAct/BioGRID/HPRD) [PMID 10748127, 11604498, 16055720]; WDR5 (BioGRID) [PMID 33022573]; WDR77 (BioGRID) [PMID 28977470]; WWP2 (BioGRID) [PMID 31048545]; YBX1 (IntAct) [PMID 31413325]; YES1 (IntAct/BioGRID) [PMID 15190072, 22745667, 31413325]; YLPM1 (BioGRID) [PMID 27609421].
KHDRBS1 interacts with YTHDC1 (IntAct/BioGRID/HPRD) [PMID 10564280, 31413325]; ZBTB7A (IntAct/BioGRID) [PMID 24514149]; ZDHHC6 (BioGRID) [PMID 22745667]; ZFP36L2 (BioGRID) [PMID 29449217]; ZNF451 (IntAct) [PMID 31413325]; ZRANB1 (BioGRID) [PMID 35944360].
KHDRBS1 is in a complex with FYN (CORUM) [PMID 14647465]; INSR (CORUM) [PMID 11604231]; IRS1 (CORUM) [PMID 11604231]; PIK3R1 (CORUM) [PMID 11604231]; PLCG1 (CORUM) [PMID 14647465]; PPP1R13B (CORUM) [PMID 16474851]; RASA1 (CORUM) [PMID 11604231].